# cataract 21 multiple types

Organism: Mus musculus
Source: Rat Genome Database disease ontology annotations
Evidence codes: IAGP association of genotype and phenotype; ISO sequence orthology

A cataract that has material basis in heterozygous mutation in the MAF gene on chromosome 16q23.

Genes annotated directly (1):
- Maf (MAF bZIP transcription factor): IAGP from MouseDO; ISO from CTD; ISO from OMIM; 1 more

Identifier: DOID:0110256
Synonyms: cataract 21 multiple types, with or without microcornea; CCA4; congenital cataract, cerulean type, 4; CTRCT21; pulverulent cataract, juvenile-onset
Parent terms: is a autosomal dominant disease; is a cataract
